Organism: Rattus norvegicus
Source: miEAA, GO Annotations indirect mature

microRNAs (1):
- rno-miR-181a-5p

microRNA set: Lewy body (GO:0097413)
